Organism: Mus musculus
Source: Alliance of Genome Resources disease annotations
Evidence codes: IEA electronic annotation

Associated genes (1):
- Tgm5 (transglutaminase 5): implicated via orthology, IEA based on TGM5 (Hsa)

Disease: peeling skin syndrome 2
A peeling skin syndrome that has material basis in homozygous or compound heterozygous mutation in the TGM5 gene on chromosome 15q15.2.
Identifier: DOID:0070521
Synonyms: acral peeling skin syndrome; APSS; peeling skin syndrome, acral type; PSS2; TGM5-RELATED CONDITION; TGM5-RELATED DISORDERS
Parent terms: is a peeling skin syndrome
